regulation of synapse organization (GO:0050807)
Caenorhabditis elegans, WormEnrichr library GO Biological Process AutoRIF Predicted zscore

Set type: genes predicted for the term from their co-expression with genes already linked to it

Genes (200):
tom-1, egl-10, egl-8, egl-44, nhl-1, eps-8, unc-68, acy-1, rig-3, emb-9, Y64G10A.7, mpz-1, olrn-1, blmp-1, wdfy-3, unc-16, slo-1, unc-18, C26D10.6, dep-1, nkb-1, Y54G2A.26, ceh-18, T23F2.2, F07A11.4,
rpy-1, inx-1, sorb-1, itx-1, H10E21.5, kin-1, unc-9, unc-36, zoo-1, gpcp-1, syg-1, tax-6, unc-44, ncx-2, ilcr-1, tpa-1, dgk-5, C34F6.10, dyn-1, lin-14, plc-1, sem-4, max-1, fln-2, tag-278,
cpna-1, lin-59, cest-26, C11E4.6, cdh-1, unc-13, camt-1, gfrl-1, wdr-62, unc-53, ptp-3, tmem-24, fdgt-1, kin-29, rskn-2, hir-1, lin-2, cfi-1, fut-8, K05F1.6, hlh-30, mgl-2, cca-1, ptp-1, ZC190.4,
sad-1, jac-1, sipa-1, exc-5, syd-1, rhgf-1, aat-5, T12A7.2, kin-2, unc-49, gbb-1, nep-11, mig-39, nhr-1, kcc-2, rgs-6, gid-2, egl-2, plx-2, unc-14, ace-2, pat-2, daf-5, egl-15, F28C1.3,
fmil-1, ncr-1, pat-12, mrp-1, mlk-1, dgk-1, klc-2, acy-3, unc-73, B0198.3, unc-83, twk-2, saeg-1, rbf-1, klp-4, nep-2, pde-6, T28D6.4, jph-1, unc-43, lec-3, F13D2.1, bar-1, F32B5.7, lfi-1,
ncs-2, pde-4, rbc-1, exc-7, pdfr-1, pitp-1, F21D12.3, spv-1, slo-2, unc-70, unc-82, dyc-1, ketn-1, lim-9, bam-2, hda-4, pkc-1, mca-3, egl-19, nlg-1, gpa-7, lev-10, qui-1, unc-80, hif-1,
F42C5.9, cpna-5, unc-7, unc-103, unc-41, glt-4, ptl-1, pes-7, rig-6, H11E01.3, sma-9, abts-3, nep-21, lgc-39, shn-1, jnk-1, apa-2, pef-1, nrx-1, gei-1, ida-1, par-1, W05F2.4, T13H5.1, atgp-1,
lin-18, gap-1, tub-2, unc-10, soc-2, frm-3, aex-3, unc-104, hlb-1, F43B10.1, K09F5.6, unc-79, dnbp-1, clip-1, deb-1, unc-64, mca-2, zfh-2, ccb-1, unc-2, unc-1, bug-1, F28E10.1, C14A4.12, tmc-1
